Gene list: flattened epiphysis
Species: Homo sapiens
Database: Harmonizome dataset HPO Gene-Disease Associations
Description: Abnormal flatness (decreased height) of epiphyses. (Human Phenotype Ontology, HP_0003071)
Link: http://compbio.charite.de/hpoweb/showterm?id=HP:0003071
Set type: phenotype
Association: gene-phenotype associations by mapping disease genes to disease phenotypes
Measurement: association by data aggregation

Genes (15):
- ACAN (aggrecan)
- CHST3 (carbohydrate sulfotransferase 3)
- CCN6 (cellular communication network factor 6)
- KIF22 (kinesin family member 22)
- TRPS1 (transcriptional repressor GATA binding 1)
- TBX4 (T-box transcription factor 4)
- SLC39A13 (solute carrier family 39 member 13)
- CANT1 (calcium activated nucleotidase 1)
- GNPTG (N-acetylglucosamine-1-phosphate transferase subunit gamma)
- MMP13 (matrix metallopeptidase 13)
- IFT122 (intraflagellar transport 122)
- SLC26A2 (solute carrier family 26 member 2)
- COL2A1 (collagen type II alpha 1 chain)
- COL9A2 (collagen type IX alpha 2 chain)
- EIF2AK3 (eukaryotic translation initiation factor 2 alpha kinase 3)
